Organism: Homo sapiens
Source: GeneSigDB
Tissue: Stem Cell
Study organism: Human
Platform: Custom cDNA Array
Source paper: PMID 17440099, Table31

Genes (19):
CCN1 CCN2 COL4A1 COL6A1 COL6A2 COL6A3 EGR1 IGFBP5 IL6 PLAT SERPINE1 SMAD3 TGFB2 TGFBR2 TGFBR3 THBS1 TSC22D1 VEGFA VEGFC

Signature: StemCell_Tsai07_19genes
Table 3. TGF-?/SMAD-associated genes induced by either SD or MF exposure in MCF7  SF539  or DU145
